WWP1 messenger RNA (WWP1 mRNA)
Therapeutic Target Database, literature-reported target

Gene: WWP1
Synonyms: WW domain-containing protein 1 (mRNA); Tiul1 (mRNA); TGIF-interacting ubiquitin ligase 1 (mRNA); NEDD4-like E3 ubiquitin-protein ligase WWP1 (mRNA); HECT-type E3 ubiquitin transferase WWP1 (mRNA); Atrophin-1-interacting protein 5 (mRNA); AIP5 (mRNA)
Class: mRNA target
EC number: EC 2.3.2.26
Function: Ubiquitinates ERBB4 isoforms JM-A CYT-1 and JM-B CYT-1, KLF2, KLF5 and TP63 and promotes their proteasomal degradation. Ubiquitinates RNF11 without targeting it for degradation. Ubiquitinates and promotes degradation of TGFBR1; the ubiquitination is enhanced by SMAD7. Ubiquitinates SMAD6 and SMAD7. Ubiquitinates and promotes degradation of SMAD2 in response to TGF-beta signaling, which requires interaction with TGIF. E3 ubiquitin-protein ligase which accepts ubiquitin from an E2 ubiquitin-conjugating enzyme in the form of a thioester and then directly transfers the ubiquitin to targeted substrates.

Drugs by highest clinical status
Investigative: ISIS 103616; ISIS 103615; ISIS 103624; ISIS 103619; ISIS 103582; ISIS 103631; ISIS 103612; ISIS 103621; ISIS 103613; ISIS 103629; ISIS 103620; ISIS 103622; ISIS 103601; ISIS 103635
